positive regulation of macroautophagy
Aspergillus nidulans FGSC A4, Gene Ontology annotations

Any process, such as recognition of nutrient depletion, that activates or increases the rate of macroautophagy to bring cytosolic macromolecules to the vacuole/lysosome for degradation.

Identifier: GO:0016239
Synonyms: positive regulation of starvation-induced autophagy; up regulation of macroautophagy; up-regulation of macroautophagy; upregulation of macroautophagy
Parent terms: is a positive regulation of autophagy; is a regulation of macroautophagy
Regulates: positively regulates macroautophagy
Child terms with annotated genes: positive regulation of autophagosome assembly (3)
Aspect: biological process
Evidence codes: IBA biological aspect of ancestor; IEA electronic annotation

Genes annotated directly (3):
- ANIA_04518 (WD repeat protein): involved in, IBA
- ANIA_06590 (putative GTPase activating protein (Tsc2)): involved in, IBA
- esa1: involved in, IEA

Further genes annotated to more specific terms (3):
ANIA_01545 ANIA_09467 cdcA
